# Acarbose

Organism: Rattus norvegicus
Source: miEAA, SM2miR mature

microRNAs (8):
rno-miR-10a-5p rno-miR-135b-5p rno-miR-145-5p rno-miR-151-5p rno-miR-17-5p rno-miR-205 rno-miR-541-5p rno-miR-664-3p
